Ivemark syndrome
Homo sapiens, Enrichr library Rare Diseases AutoRIF Gene Lists

Set type: genes associated with a disease
Resource: https://amp.pharm.mssm.edu/geneshot/

Genes (153):
POLK, PGD, DNAAF4, ZEB2, GLI3, MSN, HMOX1, ANKS3, NEK8, NPHP3, IDE, TBX1, DNAH6, SOX9, RSPH4A, ECD, MTOR, PVR, AGA, NKX2-5, NFATC1, NUP93, MSC, CAST, DNAI2,
GDF3, KCNE1, ARL13B, RCC1, PITX1, POLE, SLC4A3, LEFTY2, APCS, BCL9L, BCR, MCC, FOXJ1, ZIC4, ACVR2B, CRELD1, MTHFR, RHO, GJB2, DRC2, ZIC2, SHROOM3, AIRE, HDAC1, MEOX1,
ICOS, RXFP1, SHH, NEB, FAU, NEK2, TCTN2, SNRPN, NOTCH1, DNAI1, ODAD1, CFC1, NOTCH2, ANKS6, GAN, TLE5, JAG1, ZIC3, TBX5, SCRIB, PKD1, NODAL, SRI, VIP, LAT,
FZD3, TBX6, UGDH, GATA1, SOX10, PAH, LEFTY1, PITX2, RAN, KAT6A, NUP188, BMP4, FGF12, DNAH7, GDF1, CCDC39, SF1, CFAP298, NPPA, ZIC1, BCL6, BCOR, NUMB, ERAS, DNAH5,
TLX1, PITX3, FOXA2, ARC, REN, DNAH11, GDF6, MAL, WDR35, CD27, COIL, FOXH1, EVC, PKD2, GLI2, ZIC5, HCCS, NIPBL, EGF, INVS, EVC2, HP, CTSO, SHF, RBFOX1,
GATA4, CCNO, PKHD1, ESR1, VANGL2, SRY, SPN, DNAAF19, HLX, SMAD2, PKD1L1, BRAT1, PFKP, GRK5, KY, STS, MMP21, PPP4C, NR5A1, RPSA, ADAM17, CXCL2, PACRG, RIPPLY2, IL17C,
ROCK2, GALNT11, CCDC40
